ZNF609 (zinc finger protein 609)
Homo sapiens, ChEA3 tissue library, all tissues

Content: genes co-expressed with the factor in samples of this tissue

Co-expressed genes (300):
SRRM2, UBR4, TRRAP, PRRC2A, PRRC2B, NUMA1, HUWE1, ACIN1, ARID1A, SRCAP, EP300, CHD4, PRPF8, DDX17, EP400, SYNGAP1, BAZ2A, UBR5, HCFC1, PRR12, HNRNPUL1, ATXN2L, TCF20, WNK1, KDM5C,
KDM3B, NCOR2, YLPM1, ILF3, ARHGAP35, CNOT1, SUPT6H, LDB1, SYMPK, CREBBP, CHD3, GCN1, HTT, LARP1, SEC16A, BLTP2, WASH5P, SNRNP200, HECTD4, KMT2A, NSD1, MACF1, SMG1, ANKRD17, PLCG1,
SREBF2, RAI1, PBX2, NR2C2, SF1, ABL1, MED12, EEF2, NUFIP2, BRD2, HNRNPL, TNRC18, TRAPPC10, POM121C, SFPQ, ZC3H7B, MED13L, POLR2A, POM121, MTCL2, ATN1, RERE, SUGP2, SP1, SON,
LENG8, KMT2D, RNF169, NOP9, MCM3AP, CIC, CHD6, ACACA, U2AF2, KMT2B, ANKRD52, TAF15, AP3D1, KDM2A, HNRNPU, GTF3C1, DIDO1, TAF1, VPS13D, PKD1P6, CRAMP1, ANKRD11, PKD1P1, UGGT1, KHSRP,
UBTF, CDC42BPB, PCNX3, INPPL1, SMARCC1, BAG6, GSE1, POLE, CABIN1, PHF12, KDM4B, MAML1, CDK12, CICP14, MDC1, PHRF1, TRIP12, SMARCD1, HNRNPUL2, PIEZO1, HERC2, DYNC1H1, NUP210, MPRIP, WDR82,
NSD2, AFF4, DNM2, MTOR, ZNF592, EIF4B, UPF1, CAD, SETD5, INTS1, RBM33, KPNB1, TNPO2, RP11-958N24.1, TRIM28, SMARCA4, FBXL19, EIF4G1, ABCC1, ZMIZ1, RCC2, CPSF1, BCL9L, STRN4, GTF2I,
PACS1, TCF3, MDN1, CHD2, TAOK2, HERC1, INCENP, HNRNPA3, USP24, EHMT1, ZSWIM8, CARM1, BCR, CNOT3, GATAD2A, MTA1, GLYR1, NUP153, PSME4, DDX42, ARHGEF2, ASXL1, ATXN7L3, OGT, STRN,
AFDN, INTS3, SMARCC2, HIRA, DDX6, GATAD2B, SEPTIN9, SBF1, PRKDC, DNHD1, UTRN, PDPR, ESYT2, PTBP1, CCDC88C, RALGAPB, CCAR2, GANAB, RP11-1212A22.1, GNB1, PHF2, SAMD4B, TRIO, DVL3, PTPRS,
CMTR1, LRBA, TET3, MLLT6, PPP6R1, ERF, DIAPH1, URB1, RPTOR, CCDC85C, ZBTB12, CUL9, MYH9, BAZ1B, MED13, ZMYM3, ZBTB40, MGRN1, NUP98, PRRC2C, BAHCC1, SPEN, CPSF7, BCOR, SMG7,
ATXN1L, MARK2, KAT6A, SCRIB, FUS, DDX39B, DYRK1A, HYOU1, SMCR8, MIB1, BIRC6, ZMIZ2, KMT2C, BAHD1, MYO18A, SF3A1, TRIM44, PTPN23, MYCBP2, EIF3A, PLXNB2, GSK3B, NUP205, DOT1L, SPG11,
ERGIC1, TAOK1, FAM168B, PANK3, AHCTF1, PI4KA, AKT1, HIPK1, SPTBN1, TRAF4, TNRC6A, UBP1, HDLBP, SIPA1L3, ZKSCAN8, NPIPA1, MECP2, UBE2O, SETD1A, PHF21A, HDGF, MSI2, AKAP13, USP7, ELK4,
LMNB1, ALMS1, GPR107, WDTC1, CIZ1, TOP2B, CBL, RNF44, LSM14B, CDK5RAP2, AHNAK, AP2B1, SCAF1, SKI, AFF1, NACC1, XPO7, RREB1, SPTAN1, PABPC1, CNOT12, MYO9B, SIN3B, NFAT5, HNRNPUL2-BSCL2
